Organism: Homo sapiens
Source: Harmonizome dataset JASPAR Predicted Human Transcription Factor Targets 2025
Set type: transcription factor
Association: target gene-transcription factor associations predicted using known transcription factor binding site motifs
Measurement: association by computational motif search

Genes (2500):
H4C15, H3C7, PRR20E, H2AC11, XAGE1A, ZKSCAN3, FAM25G, OPN1MW3, PCNX4, SYNE2, ZNF547, CEP95, RFX1, SERPINA9, CABP5, ARL17B, RAPH1, OR51E2, OR51C1, NRXN1, ZBED1, DHRSX, PPP2R3B, NT5C1B-RDH14, DDX18,
PDCD1LG2, RGPD1, SCIMP, CHGA, TBC1D26, IL17F, SFTPA2, SLC38A1, CXXC1, RIMBP2, DKK4, COPS5, LBP, OR52B2, IL9R, RBM3, H3C13, POTEB3, PRSS23, AIG1, WDR12, NBEAL1, PINX1, TLR4, ANKRD37,
SERPINA2, PEF1, SHOX, ENTHD1, EMC10, RSL24D1, IQCF1, VPS72, UGT2B15, ABCC1, TCEAL7, PMEL, BPY2B, BPY2, SOCS4, FZR1, KLC3, MYH15, DIO2, RHOJ, FKBP2, ZNF185, USP25, CASP1, NDRG4,
TMEM233, NOL6, AGXT, OR2C1, ZNF548, GABPB2, CRIPTO3, RBM14-RBM4, DIDO1, RNF212B, GARIN1B, MX1, NANOS3, CHURC1-FNTB, TRIM26, GAPDHS, RNF7, PLAAT1, SYNGAP1, NLRP4, GPR15LG, LRRC8C-DT, CENPS-CORT, CLCA2, RBPJ,
FAM187B, OR10K1, RNASE12, PTRH2, KLF18, RPS27, FFAR3, N4BP1, DGKB, MIURF, ZNF630, PCDHB15, OR14A2, ACTBL2, P2RX7, NLRP1, UBXN10, FHL5, STAM, PHF14, RNF148, GALP, TMEM92, TMEM144, ICA1,
TSC1, PI15, TELO2, TRMT9B, RGPD3, UTY, CYB5B, ZNF138, ATAD1, DST, TMPRSS4, CLEC2D, TMEM39A, TSSK1B, CWC27, CBY2, MRPL37, NPRL2, CPNE8, LRRN4CL, FBF1, ANK2, TET1, SH3GL2, ATF7IP2,
KRT31, MAGEA1, EPAS1, HTATIP2, CHMP5, ZNF24, EZHIP, POLR2J3, GDNF, OR11H1, OR11H12, KRTAP5-7, AMOTL1, BCL2L2, TAGLN2, TEKT5, SGK3, IL20, CAV2, IGF1, FETUB, IL36R, PGAP1, PLEKHG7, VWA3A,
PYDC2, ZNF217, OR6K6, RGL4, OR9H1, UBR4, ETDB, IL36G, NTRK1, GLIS3, IL19, SMCO3, KRTAP6-1, NTNG2, ZNG1F, CTR9, ARIH1, TCP11X2, KRTAP4-8, CT45A8, ELOF1, EFCAB13, IWS1, VEGFD, GARIN5A,
ENAM, CHMP4B, NACA2, ISY1-RAB43, CFAP73, CRHBP, OR9A4, CCNB1IP1, GYPE, CDC42SE1, TNS4, LRRC28, AMZ1, OR4K13, OR4D1, CNN1, PLAC8L1, ASCL4, PAEP, SPAG4, CT45A10, TMEM273, ACKR4, GOLGA8K, CDCA4,
HSFX1, RBM23, PALMD, TRIM22, GPD2, KRABD4, MAGOHB, TPRX2, HECA, PRAMEF11, CDH19, RNF138, USP26, UGGT2, POTEF, SRPK2, ZC2HC1B, STK4, CAPZA3, PLCZ1, CES5A, TEX35, POT1, AKAP12, MRPL55,
CLDN14, CCL8, GIMAP1, GIMAP1-GIMAP5, TMPRSS11B, CPNE6, OR56A5, WBP2NL, COBLL1, FANCD2, SRI, SMPD1, SPATA7, ACVRL1, SIRT4, FMO4, SMCO2, BNIP3L, ACD, ACAD9, SIRT2, SLC38A3, AASDHPPT, PCNP, GLT6D1,
TSLP, PPM1B, YTHDC2, PRPF38B, PYDC5, ADIPOR2, KCNE1, YTHDF3, NPIPA2, IFNA6, ACR, TINAGL1, DMTF1, STMN4, SULT1C4, WSB1, SSU72, CDK5RAP3, SULT4A1, MTPN, DUSP12, NINJ2, PFKFB2, BDNF, SCG5,
DPEP2NB, RD3L, TEDDM1, NFKBIB, SLC35B3, KCNA2, HLA-DQB2, REM2, TUBB3, SLC9B1, GCC1, ABCC2, CENPW, TMIGD3, ARTN, LMBR1L, PPIAL4G, TTK, AP4S1, HAUS5, COX7B2, COX8A, TRAF1, MGLL, STK38L,
APOBEC1, OR5AN1, ZNF22, MPP7, SCGB1D4, BTNL3, TIPRL, GOLGA6A, SAA2, ADH7, FAM236C, PPIAL4E, CLEC1B, SRRM5, KIFAP3, RLF, RTN4IP1, RAD17, FRMD4A, MKRN2OS, GZF1, RAB2B, TOX4, CNOT6, HCAR3,
HCAR2, NR5A2, H3-5, OR10H4, BCL2A1, TEX13D, IBSP, SLC19A1, IVD, KCTD11, SDHAF3, DESI2, DCDC2B, HBS1L, UGT2B28, TMEM219, UBE2B, CD22, KRT17, TMEM39B, MAGEA6, OR52J3, ATP9B, IL15, H2BC12,
TSPAN6, CROCC, MTNR1B, LIME1, RBAK-RBAKDN, RPA3, KCNH8, NDUFB7, FKBP15, OR51G1, ZNF234, SELENOK, PATJ, RCVRN, OR10A6, OR6Q1, PSMC1, NDUFB4, CYP4B1, OTUB2, BEST2, DHDDS, MAPRE1, C1QTNF2, CREB3L4,
SLC41A3, IL36B, CXCL8, CXCL10, WNT1, PCDHGC5, IL1A, AKR1C1, FOXK2, ADCY10, KIAA0232, CEACAM21, CHMP2A, ZNF765, PGAM4, HDHD2, CSNK1G3, MTMR6, ZNF197, ARSH, KIF20B, AGGF1, OARD1, OR52E5, APPL2,
EPYC, CBR3, GGTLC1, FXYD2, NOLC1, TRIM6-TRIM34, OOSP2, HMBOX1, SCARA5, MSR1, ANKS4B, OR5D14, OR4M2B, PRICKLE1, ADO, DMD, GSG1, TMPRSS15, RHAG, ASTL, GPR160, MRPS16, DDX42, PADI1, PLEKHF2,
SPATA31G1, TAC4, IGFL1, ZNHIT1, KRTAP2-3, CD180, ANKRD20A1, CSF1, CARD16, F2RL2, CDH15, KLK6, CSP2, SPRR3, CLDN18, TRIM49D2, GLYAT, CLEC3A, KRTAP12-2, ULBP3, TAS2R40, NAB1, ITIH2, PADI4, PPP1R10,
ZNF726, N4BP3, NOP9, HPCA, ATG2B, KRTAP21-3, KCNJ16, INSL4, KRTAP10-11, WDPCP, HYAL4, TNFAIP6, IQCF6, SLC6A18, TAS2R30, LGALS3, LUM, LGALS12, RPS6KL1, DTNA, IL38, H2BC4, ATP7A, PGK1, SELENOP,
TTC23, GSTO2, TEX12, TTF2, CCRL2, PRR23D2, TREM1, SLC16A9, GOLGA6L7, MGAM, PIKFYVE, ARSF, SMR3B, DUSP22, MMP12, SLAMF9, AADACL2, RNF133, CD68, PSMD6, ZNF133, RPL34, F11R, PHF20L1, CFAP141,
WHR1, NEU2, KRTAP21-1, PRPS1L1, GOLGA8R, GOLGA8O, SLC26A7, MYCN, PWP1, NXF2B, PMPCB, KCTD18, RUNX1, IL31RA, DAW1, CASP14, TBX22, OR51F2, RNF141, ZC3H11B, DNMBP, SLC50A1, KRT16, RSKR, LGALS7B,
TRAPPC3L, SIGLEC11, CPE, SGPP2, S100P, PTMS, GALNT18, ZBTB21, RAB7A, OR5P2, ARHGAP19, ANKRD31, LONP1, MSANTD1, REG3A, ABHD16A, YIPF1, HHIPL2, VPS35L, LY6K, BECN1, GABRA2, ESYT2, CD163L1, OR52R1,
ZNF367, WDR62, SLC25A23, SNTN, PRAMEF26, MPP4, APCS, MRPS21, SRFBP1, SLC47A1, BDKRB1, ZNF385C, CD55, GAGE12B, ATM, HSPB7, LYPD1, MYOCOS, BCR, NPPC, LMNB2, DEPDC5, ZFP37, COLGALT1, DHX34,
MUC15, NUDT19, ALDH1L1, ATAD5, H2AL3, DUXB, ZNF397, BTBD16, CSNK1G2, LZTS1, GIPR, PABIR1, MMAB, MVK, CRISP2, ACRV1, OR9I1, FAHD2B, GTF2IRD1, ZNF215, SCGN, GNE, MX2, ZNF479, ACTL7B,
LASP1, ANKFN1, CKS1B, GPR3, RNF44, ELOVL5, EPGN, SUV39H1, ZC3H4, PTPRU, NRBF2, TIMM10B, ARFIP2, SYCE3, SMIM29, ADNP2, SSU72L2, SSU72L1, SSU72L4, PLG, PURB, SOFU1, SUPT20HL1, ADAM30, PPP1R2C,
FOSB, BPIFA3, SLC61A1, SIDT1, DISP1, TRMO, UBE2S, GREM2, PLCXD1, CMTR1, OR13F1, SPATA31H1, WFDC3, DNTTIP1, DDX51, OR2J3, ZNF511, SOAT1, ATAD3B, CCN4, POTEI, FSCN1, PPP1R15A, ADCK5, CDADC1,
CLSTN2, USP8, LRRK2, ZGRF1, AASDH, CD86, TAF7L, ABCE1, ITFG2, COL4A2, CCM2, CCDC148, ZNF184, TRMT10A, MTTP, OTUD6B, PCED1B, TGIF2LY, TGIF2LX, OR5L1, OR6C75, ROPN1B, SLC22A10, RTL6, RAB11FIP3,
KNL1, CPXM2, OGT, SH2B3, GALR3, CLUH, SMCHD1, PRKCSH, PDE4A, NPRL3, FSTL5, HBP1, CHD1L, UBQLN3, RAB43, RIPK1, OR6K3, ABCG1, EDC3, ETV2, XAGE5, CATIP, SQOR, CIMIP7, CHCHD2,
SEC61A1, SLC4A1, ACTR1B, DMGDH, SIAH1, TBC1D3I, PPIAL4H, PCDHGA5, SLC41A2, MFAP4, LY6D, TAS2R5, CMC4, HKDC1, REG1A, DUSP3, CENPE, LAMA4, IQCJ, GFRA1, KRTAP8-1, TSPYL6, ZFHX3, HSFY1, RNF182,
PLCD3, QRSL1, IFNGR1, UTS2, PARP2, MAPK1IP1L, FAM90A23, FAM90A7, FAM90A12, FAM90A11, FAM90A24, NOL10, TAFA4, IKBKB, SEC24C, ZNF175, CUZD1, OR4K15, MAGEA3, TMEM247, DDI2, GPBP1, CCDC149, SLC35C1, IREB2,
CFTR, TAS2R39, RAB3A, ETNK1, TTC1, OR2M3, ZNF470, CPM, IL3RA, STON1-GTF2A1L, IP6K3, RIN1, GPR25, ZNG1A, CHEK1, PCDHGA11, AGBL1, WFDC11, BEND6, TEKT1, RNPS1, KSR2, SENP5, WNT16, POGLUT1,
SIRT1, EID3, ANTXRL, H2BC13, DEFB109B, PI3, P3H3, SPATA6, RPL6, CDC42EP1, MRAP2, MMP7, C3AR1, TET2, SCN3B, TMSB4X, MRPL49, FAU, MRPL54, TAS2R4, MCM10, TBC1D3G, LMTK2, ADAT1, PNN,
AREG, DNALI1, LRRC31, VAPB, GPC6, BLTP1, CELA3A, ABHD8, SLF2, OR5D3, SPTBN5, CYP2D7, SCYGR3, FAM90A1, GOLGA6L10, ZNF506, KIRREL2, OR2M5, PCDHA10, MYNN, DOK1, POLR2M, MC2R, FUBP3, H2AC12,
NLRP2B, H3-3B, BPY2C, FRMD1, IQCF5, SPACA4, DHX40, SRPX2, MYH1, ACSM2B, GZMM, ASB9, CCDC88B, ABCF2, SYT14, PPIAP39, SMARCD1, ITPRIPL1, C1D, ZNF334, SLFN14, D2HGDH, SLC23A1, TRA2A, IRGC,
NUP133, SCNN1G, TRIM40, MICALL1, CFH, ARHGAP33, FGB, LCE7A, COMMD10, DNAH1, ZNF211, HNRNPH2, RND3, NPEPPS, SPDYE8, STK25, SOCS5, TMEM109, PSKH1, RSPO1, TMPRSS11D, ARHGAP9, H1-7, SLC6A4, H2BC5,
PNPLA4, VCY, CSF1R, BEX2, ZNF285, FAM90A22, ZNF473, NANOS2, EREG, CCDC198, SIGLEC7, ANAPC10, ASCC1, NMBR, VTA1, NAPEPLD, LGALS9C, ZYG11B, RB1, SLC17A6, MTHFD2L, SAP25, RAB30, ZBED3, CD83,
ZNF559-ZNF177, KRT33B, SUMF2, ACOX3, WBP11, DEFB103B, DNPEP, ISCU, GEMIN8, ZNF232, OLR1, CITED1, OR2B3, OR2T1, HIPK4, NME1-NME2, BAZ2A, JUN, SLC25A45, UBXN4, KBTBD8, SEPTIN2, BIN3, THAP3, TAF11L14,
FSHR, CENPO, PTRHD1, RNGTT, IFIT1B, SLC30A3, IL25, OR5D13, NSUN7, TAS2R41, NOL12, PDE4D, PCDHA6, RIC8B, KLRC4-KLRK1, CEP85L, KLRC3, KLKB1, NBPF19, COLEC12, WDFY2, MYO1H, SPINK7, NME2, SCYGR2,
KRTAP4-2, PDE7B, OR9Q1, TPSB2, BPNT1, SPAM1, OR52E2, FLYWCH1, NLRX1, OR10Q1, SLC28A1, MRPL45, RIT2, ZBTB37, PLEKHM2, ZNF233, ATG13, DPEP1, ZNF512, RBMS2, ZNF189, TM2D1, TAGLN3, VKORC1L1, PLPP6,
SLC44A1, CCDC121, OSTM1, NR2E1, HGD, CYBRD1, PNLIPRP2, MRPS23, MMAA, FAR1, MAP4K2, CABS1, GABRR2, TAS2R50, CRNKL1, CLCN4, BBC3, SSBP1, EYA1, VAC14, ADGRG3, VGF, HSPA1A, FMR1NB, KRTAP10-12,
SUN3, NLRP8, AGAP4, RTF1, RPUSD2, STAP1, DRC8, TOM1L1, EIF4G1, SEMA3E, MAPK6, LENG8, ANKAR, ZXDB, SERPINB1, METTL6, GRIA1, ZNF146, PACRGL, OR2C3, APOBEC2, TNFSF15, PRR5L, RFT1, XAGE2,
ANKRD22, LAG3, NEU4, WDR26, ZNF581, ZNF580, BAAT, GLIPR1, ZC3HAV1, LSM12, DCLK1, PCK1, SMIM20, GABPA, MARCHF2, ARHGEF10, ADRA1B, GUCA1C, CEP70, SNPH, DCAF15, GGA1, PLEKHM3, PTH1R, TAAR1,
OTOL1, UTP23, EXOG, ZKSCAN2, ARL14EPL, CDKL3, SNX1, CIAO2A, CSDE1, ZFP91, LPXN, UBE4A, TECPR2, CINP, UBE3C, DCUN1D1, VN1R2, BTNL2, PNLIPRP1, ARF4, PTTG2, DEDD2, ZNF527, SLC2A14, THRAP3,
TUBGCP5, MYO1B, GGPS1, UGT2A3, NHLH2, SLC16A1, GSKIP, CTSF, S100A9, RPSA, GTF3C2, SPSB2, TBATA, ZNF562, RPRD1A, CPB2, DENND6A, ORMDL3, TALDO1, CAPN2, FIGNL1, ATP2C1, TBC1D14, CATSPERT, MAN2B1,
WDR83, PTPN11, CTAGE8, A4GNT, RHOH, ITPKC, ATP5PO, TMEM156, MED28, PLAAT4, SMIM3, CCNY, GCN1, KRT32, NUP35, CEACAM16, RIMS1, OR2T5, SPACA7, CRADD, MYOZ3, SLC7A2, RNASE1, SLC13A4, TNFSF11,
XIRP2, ZNF212, ASDURF, EPX, BET1, APOA5, UBAP1L, DEFA1B, DEFA1, SCPEP1, METAP2, FAM110A, ABCG2, AZIN2, SPAG11A, FPR2, SCAMP3, SEC24B, IMPG1, SPDYE18, ANGEL1, NDUFA2, NAT8, RPP21, TIMM10,
TTC19, HEPN1, PPIL4, RNF151, ASAH1, OR1A1, OR9A2, TMEM106C, USP50, LTB4R2, PCDHB16, RAMACL, KDM6A, CSNK2B, IKZF3, ACACB, DAND5, CRLF2, STK31, HTR3E, BFAR, PARN, NAPSA, VSIG2, SPATA31D4,
SPATA31D3, OLFM1, MYT1L, TMEM272, RAB11A, POLR1B, CD84, METTL16, BTBD19, CD200R1, OR10X1, ING3, CCDC54, CAMSAP2, RAB40A, AHSP, SLC25A35, MEPE, OR10S1, PPIG, POLR1F, SYK, NBDY, UBE2E2, BLOC1S2,
HTN3, ZNF75A, MALSU1, PLPBP, KRTAP4-5, OR8J1, SPATA17, MIB2, L3MBTL2, YAE1, SLC38A8, OR9K2, ACSM5, SLC6A15, GSTA5, SPINT4, OR4F15, NXF1, TEX36, CXCL17, ISCA1, PMCH, ATOH8, CYLC1, MEP1B,
SPZ1, DSC3, AAGAB, CAMKK1, MAGEA11, EPHB3, GNRH2, GABRR3, CDH10, PRAMEF6, TRIM75, CHRFAM7A, OR13H1, IL24, PLPPR2, CAPN7, SEMG2, KCNMB3, ZNF587, B3GALT2, VSNL1, UBE2U, DVL2, MAGED1, SLC25A21,
SLC25A14, LRRC2, AFF1, PSMD12, TRIM51G, CT45A7, TMEM81, ATF6, PRMT1, PORCN, LCE2D, MRPL51, CCR8, PHACTR1, TIPARP, OR56A4, SYP, IDH1, TAF1, C1QTNF1, BMP10, IDO2, PPP2R2B, AGPAT1, DNAJC12,
SART3, CWC25, EIF3I, INTS9, OR11H7, SYT9, CFAP210, DRICH1, LPIN3, OR10G7, HEXIM2, EAF1, PRMT9, PCDHA9, TAF11L11, CAPZA2, TFEC, LYST, ASB8, TAAR9, SLC35F2, AGBL3, PCDHA5, PRKDC, MCM4,
DUS4L-BCAP29, SULT2A1, MS4A7, MS4A14, SAP30, OR4C16, H2AC19, TMEM179B, IRF5, CNTN6, DNAH8, ADGRA2, IFNA7, KRTAP19-4, CFAP65, TOM1, PTP4A2, NUF2, MMP27, CLIC2, CLEC12A, OR10G6, IQCJ-SCHIP1, STRA6, ABCA12,
TMEM135, DNAH14, SEC14L1, ENTPD5, BBOF1, PPFIA1, RHOBTB1, ID3, MMACHC, ACTN2, ACSS2, OR1J1, NUDT15, SUCLA2, SMIM44, EPPIN, CPNE5, EBNA1BP2, MTMR1, DDX43, WFDC9, MARK2, NRDC, UBE2E3, ADGRD1,
EVI2A, SMIM47, PTMA, FOXN1, MRC1, RBBP6, KRTAP2-2, MPIG6B, GTSF1L, SH2D1B, RTN4, GPR141, TGFB1I1, BUB1, IFNK, OR5D16, FAM156B, TMEM86B, FMO3, CORO7-PAM16, IFT88, KRTAP12-1, PTPMT1, LCE3B, TMEM120A,
SEMA4C, TACO1, TM4SF19, CHRNA9, OR4N4, OR4N4C, TRAPPC8, UBC, AKR1C2, NANOS1, SV2B, RIC3, ABLIM3, TAS2R42, FCRLB, PRDM1, EIF1B, GDI2, ZNF391, TMC6, GDPD2, DEFB116, LIN28B, PDIK1L, MMP2,
KRTAP5-4, MS4A5, AFG3L2, H2BC15, GBP7, TCEANC, ZNF510, RNF223, KRTAP9-1, TRIM49, MMP25, KCNF1, OR4M1, SERTM1, FBXO8, RERGL, SMARCA2, DHRS1, CLEC1A, PKHD1, MECR, CDC73, TAC1, TES, FCAR,
C2CD4A, DGCR6L, SBDS, UVSSA, EMP1, IFIT3, P4HA3, KRTAP6-2, IL33, NDUFV1, SLC31A1, ECH1, METTL14, UTS2B, CNDP2, SDF2, ENTREP1, SLCO6A1, PCTP, SAXO5, TREML4, FUT5, AWAT1, METTL2A, METTL2B,
IER3IP1, SLITRK5, LYG2, REXO2, GSDMB, CCL5, ANTXR2, OR8K3, SMIM36, SFI1, OR4F17, ZNF606-AS1, AIFM1, NPAT, TNF, TRIQK, CLEC10A, RBSN, TACC2, MAPRE2, PCMTD2, LSG1, ZNF660, HR, CDK16,
USP38, OR6T1, CYB5R2, RERG, ATP23, PPIH, SLC36A3, HEATR6, SCYGR6, AFF4, UTS2R, OR10T2, KRTAP19-3, MRGPRX4, GCNT3, VPS8, GPR107, OR8D4, MDH1, PXDNL, CCDC183, NPM1, TAC3, ARHGEF7, SF3B1,
OR8K1, INTS6, ANAPC2, SSNA1, MRO, ESRP2, OR2A2, OR4K1, DCHS1, DCTN4, FARP1, INTS8, OR1N1, TOR4A, ZNF536, TMEM175, NAA15, CD93, BZW2, NR1I3, MGAT5B, DHRS3, ANKHD1-EIF4EBP3, NLRP11, PRAMEF4,
KRTAP20-1, MOGAT2, ZNF585A, LIPK, FOXA1, ARG2, ZNF486, KLRF2, CHI3L1, TMPRSS2, CFHR5, ABCC11, NOX1, RNF185, FAM185A, UQCC1, FER, MIS12, SH3D19, FHIP1A, ANKRD42, OR4X1, SLC67A1, MAP6, PKLR,
RBM4, L3MBTL3, ERLN, PRAMEF14, PRAMEF13, PITRM1, CORO1A, OR5BS1, OR10H1, IL2, PDP2, CCDC70, CDYL, LORICRIN, DPEP3, PSMC6, SYNPO2L, GATB, PI4K2A, CYB5R5, COMMD2, RPS3A, CTAGE1, PDE8B, AUNIP,
CASP4, PKN1, MS4A18, ATG9B, VCP, CEP295, KRT35, DDX47, AGXT2, MUC22, GIMAP6, QTRT2, PFKP, CC2D1A, DUSP8, RRP1B, ISG15, NAT16, TRIM77, PRAMEF10, SHC1, FPGT-TNNI3K, PRL, CEP44, MED4,
THOC3, FGF1, ATP1B4, OTULIN-DT, ANKDD1B, THOC6, CCDC12, AADAC, GRAMD4, CCNB3, LNX1, GUCY1A1, H2AC4, TNNI3, COX19, RBCK1, SLTM, EIF2AK1, TOR3A, LINC02762, DKK2, FREY1, GATA6, HPX, ABCA13,
MUC16, MC5R, ZNF782, EIF2B3, OR10Z1, OBI1, ZNRF2, STX12, ADAMTS10, HCRT, CDC42EP2, NSMF, VPS37B, PDE7A, AHCYL1, CIC, NOC4L, JOSD1, RNF166, CTU2, DUSP16, IRF2-DT, CDC5L, NOL4, GZMB,
BBOX1, CMIP, LIAS, RPL9, VASP, OR7D2, CST9L, MED29, PAF1, PRRG4, SPATA24, PKP4, HAT1, ZPLD1, PCSK9, GABARAPL1, WASHC3, MORN3, PABPC1L2A, ISG20L2, MPZL3, ETF1, EML4, LAP3, BBS7,
FAM170A, RAD23A, NEDD1, TBC1D25, ZNG1B, MROH7, ASPRV1, SIDT2, HSD17B10, BRAF, NEUROD6, ZAR1L, CLTB, STEEP1, SARAF, MYCBPAP, KIAA0319L, TTBK1, DXO, APEX1, ACP2, GIMAP8, ZNF593, TM9SF4, ASB15,
ISL2, ASS1, PLGLB2, MED30, MCM7, TPRA1, HACL2, ATF3, ZNF25, POLR3C, OGDH, ADIG, MCL1, SLC25A36, ZNF274, HAPSTR1, WDR37, GMPPB, AGR3, PIGA, INTS7, DTL, FAM151A, PBK, STARD3NL,
GIT2, CCDC182, FNDC5, TMEM128, MTHFSD, ENDOG, MAGEA9, MUC21, APOC2, NINJ1, MRPL13, RAB5IF, NRN1, INPP5A, ILRUN, ZNF596, SEMA4B, CA3, POLG2, EGFL6, PYY, NAGS, CDK8, RAPGEF6, SEPTIN7,
HAX1, ACSM6, CYLC2, NAGPA, CXCL16, DRAXIN, IGFL3, SLC25A37, SPAG6, MT1A, RCHY1, PDZD7, RIOK3, IRGQ, COQ8A, NAP1L5, KIR3DL3, FUS, SDC2, IPO5, ZFY, PAFAH1B2, IZUMO2, WARS2, MAGEA2,
CYP2A6, CSDC2, TRMT61A, PSMD3, OR1L4, H2AZ2, MAP9, PA2G4, PCNT, CTDNEP1, GALNT11, PLPPR4, TGFBR1, CNIH2, TMEM51, LARP7, ISX, EBF4, BIRC2, CASD1, MOV10L1, RILPL2, CXCL11, PLK4, FSHB,
NHERF2, ECRG4, R3HCC1, RPS13, CNPY3, PARD6A, RETN, INO80, WASF2, AGTR1, MRPL40, POTEB, TFF3, GOLGA8B, POPDC2, AHRR, PCSK6, ZNF263, RBM18, NREP, NCF2, SUPV3L1, FAM186A, DNAJC10, TAF1L,
SERF1A, SERF1B, COA6, DLGAP5, CYLD, EQTN, BNIP2, NACAD, RMP64, RFPL4B, CCL3, FARSA, ARMCX5-GPRASP2, APBA2, APOL6, OR13C5, OR13C2, SLITRK6, CPNE2, PPP2CA, ZXDC, GPR61, MICAL2, AMPD2, SLC2A9,
SLC22A7, MAGT1, IYD, H2AB2, EXOC6, ABI2, WDR70, NME1, MYEF2, HADH, MMGT1, SLC9A7, LTN1, CRELD1, ATAD3A, CCT8L2, HSFX2, MRPS35, GOLGA6L2, CHMP6, TAFA1, MUC1, DIAPH3, DDO, CEP350,
HILPDA, ACTL7A, LNCOG, SPDYE14, MYO1G, GTF2IRD2B, ATP13A1, AMN1, CDC37L1, EXOSC1, ZDHHC16, RPTOR, ZC3H15, ST6GALNAC5, GAR1, MAGEB5, PDE4C, MUC3B, ZFYVE27, CHIT1, ZNF445, ANGPTL3, LYG1, CCIN, ZNF735,
UBAP1, PRR23B, FRAT1, HTR3D, ZUP1, IL22RA2, OR10H3, OSBP2, XDH, PALD1, FAM131A, TSR2, JMY, SYNDIG1L, DCTN3, FASTKD4, XKR6, ZPR1, FGF23, RANBP6, DUT-AS1, OR52E4, ARPIN-AP3S2, HBD, DHX35,
CYRIB, COQ4, PDPK1, WASHC2A, WASHC2C, POTEG, RPL31, TEX44, DNAJC5, SNX16, NSMCE2, WASHC5, APBB3, SLC35A4, AP1AR, PSMB11, NPIPA8, OSGIN2, VSTM1, ZNF683, PSMA8, TCIM, YIPF6, FGL2, HS2ST1,
SELENOF, UBE2V1, SLC9A1, CMTR2, ALDH18A1, LCA5, C2CD5, SPMIP10, ZNF511-PRAP1, FGFR4, SPG21, NDUFA7, ATG101, PTPRF, PPP1R37, TDRD15, MOGAT1, ZNF493, IMPDH2, IFNL1, TCF21, SASH1, ZNF729, SNAPC5, TRIM15,
LIPJ, M1AP, UCN, RPP14, HTD2, IDH3B, DDX3Y, RNASEH1, EEF1G, CIAO3, SYNGR4, ZNF551, TMEM263, KRTAP20-3, DNAJC5G, LRRTM2, H3-7, CD200R1L, FSCB, ZNF19, SNRK, OR5T2, SATL1, ZNF711, CLDN3,
CLCN3, NEK1, ANKRA2, CCL3L3, AHI1, HBZ, STPG3, FLG, AURKC, SCYGR10, TNFRSF11B, ADGRG5, ZNF501, OR2L3, PHF24, C1QTNF5, CEP164, BCL2, ZNF830, YIF1A, SCEL, OR51B6, HFE, PNISR, HTRA3,
QSOX2, CENPC, CABLES1, OR51Q1, ANTXR1, NDUFS5, DHRS9, DCAF8L1, ASB18, PLAU, OR2J2, IL10RA, TGIF1, ZNF250, H2BK1, SNX10, PCK2, UQCC2, CSAG2, SNAP47, TG, ELMO2, CLTC, ALKBH7, APPBP2,
KRT25, BMAL1, CFAP44, SFTPB, MPV17, NUP210L, TMEM150B, BPTF, PSG8, HOMER1, TP53TG5, ORC5, CDCA3, ILF2, SERINC3, IL13RA2, AMY2A, UAP1, PECAM1, PTOV1, SPINT2, ATXN7L1, GLI3, BMP15, H2BC21,
H2AC20, STN1, GYS2, SMAD3, RPLP0, ATP5PB, FCMR, GPATCH2L, SAMD9L, ATXN1L, CASP3, SLC35B4, HSBP1, COG5, FAM120AOS, ACSF3, WDR90, PER1, PPP2R2C, LAMB4, SCRT1, LYRM9, TAF4B, BTNL9, NKAP,
DYNLT3, SERPINA6, COL3A1, GOLGA6L4, TRH, CADPS, CALHM2, CAND1, GOLGA6L9, CYTH4, FSBP, PSMB4, AMDHD2, PILRA, KRTDAP, SLC15A5, MEX3C, HEATR1, MIDEAS, NOTUM, IST1, CPNE1, CKLF, TK2, CKLF-CMTM1,
FAM81B, SMIM31, ZBTB18, BCS1L, PLA2G4B, MUCL3, HINT3, CIMAP1C, SPDYE3, GLB1L3, VWA5A, P2RX3, LCE1B, HTR3A, GPR6, IPO9, WIPF2, DUS3L, MOSPD3, OR2V2, HTRA1, PPIAL4D, IRF7, RNF103-CHMP3, MTCL3,
DNAJC18, DMBT1, TBCK, UGT2B10, PACRG, PHTF1, IL21R, ANXA2, CRYBB3, KRTAP4-11, TMC1, CHLSN, CALCA, LMO2, KRTAP19-5, IFT46, KRTAP6-3, MAGEB2, PPA2, ARMC12, H2BC11, CEACAM1, CATSPER1, ECM1, RNF139,
ANKRD61, MAS1L, WRAP53, MRPS18A, BTBD9, MBIP, NEDD9, ITGB1, PRKCB, FAM209B, BDP1, ZFP3, WDR64, SMLR1, UHRF1, ARRDC5, S100B, DRC11L, RENBP, FAM24A, OXCT2, SPATA19, NBEAL2, ALS2, PRIM2,
EOLA2, CSRNP3, LHX4, DPP6, ADAMTS6, PLAA, CFAP107, SND1, LMOD2, ZNF439, CLK4, DQX1, ARCN1, TBX20, CORO2B, NDUFA6, OR56B1, DYRK4, MAP3K10, RPS6KC1, OR7A17, SPACA5, SCHIP1, DEPDC4, EXOSC3,
EIF3H, AQP12A, SLC12A5, GRHL3, GRAMD2B, TMT1B, GADD45A, RREB1, TBCE, ADH1C, ZC3H8, CFL2, OR13J1, PI16, RANBP3L, MRGPRF, PAPPA2, UBL4B, GNPDA1, GOLGA8Q, HIBCH, DEFB123, RNASE8, PEX11A, SGMS2,
WDR93, VXN, CHST7, TRA2B, MRGPRX2, DRGX, REP15, PIWIL3, ASB5, NEK9, CPLX4, CAPN3, RIPK2, POLR1D, SLCO1B3, DLC1, LEMD3, SP2, HABP2, AK2, TBCCD1, VCL, SLMAP, FMO5, ETNPPL,
FGF8, ZC2HC1A, RSPH1, TIMM50, GLI4, KPRP, POC1B-GALNT4, PPM1A, PCM1, OR6B3, KRT82, SIAH3, ZDBF2, GPAT2, CDH18, CCNI, CDC14C, PPP4C, PRKAG1, LRCH4, CDS2, CYP1B1, ZNF490, CDRT15L2, NRG1,
SLC2A11, MSX2, GPN1, PNKP, MTM1, CCR3, CDRT4, BSCL2, CFLAR, HMX3, VN1R5, FMC1-LUC7L2, TSLIG3B, TBC1D19, SLC22A2, STATH, PRSS55, ZC3H11C, SMDT1, TXN2, SSMEM1, MAFG, WNT3, WNT9B, LY75-CD302,
ZDHHC7, PSMA7, PHYH, SMU1, MAGEA12, CSAG1, MLANA, CES2, CIAO2B, ARSG, NAV2, SRP19, MRPL43, GOLGA6L6, GOLGA6L1, GOLGA6L24, GOLGA6L26, OR8G3, TAF5, CCT4, COMMD1, NAGK, OR52A5, SPHK2, RPL18,
UCN2, MAPK8IP1, VWA2, OR5A2, MFAP3L, CCNT1, KRT38, DCAF5, CDK2AP2, PRR23C, CCDC197, IL2RG, HOMER2, PLBD2, SCOC, CCT3, SPART, CYYR1, TMEM67, PRDX4, DENND4C, SPANXN1, TMEM265, CYP8B1, DPP9,
AMBN, DAZ2, DAZ4, GPX8, RTN4R, PRNP, SEPTIN9, EID2B, SPATA31A7, SPATA31A5, SPATA31A6, SLC25A41, IL7R, RUSC2, ZNF512B, ZNF582, CEP152, LIMK1, NECTIN2, TBC1D3, JCHAIN, CCKAR, HLA-G, RHOQ, STARD4,
MYH4, ERCC4, TMEM229B, MYLIP, BEND2, ITIH4, AIRE, TACR1, SLC22A4, PGAP2, EXOSC9, SUSD5, AQP12B, DGUOK, CCDC200, AKIRIN2, CFHR4, ZEB2, SGSM3, BCAS2, EPS8L3, DEFB128, MLLT11, LDHA, GARNL3,
LEAP2, ZNF559, ZRANB1, SIRPB2, VCX2, VCX3A, OR1D5, NUCKS1, GARRE1, TMPRSS11F, TOMM34, SLC6A8, OR1Q1, MT2A, MRPL33, NUP107, OR4Q2, DPPA2, C1S, PTX3, UXT, COL20A1, PRDM9, LOC105378220, FLRT3,
UBALD2, TUSC3, COMMD4, KLF9, SOAT2, TCL1A, DNAH17, OR51T1, NDP, ARL6IP1, ASCL3, TNFAIP1, IFT20, SLC8A1, IAPP, GPAM, CACNG5, TAF11L7, VCX, DNAAF11, HDX, SNRNP200, ANXA9, COLEC10, ZCCHC7

Set: JUN::JUNB
Link: https://jaspar.elixir.no/matrix/MA1133.2
